# negative regulation of synaptic transmission

Organism: Sus scrofa
Source: Gene Ontology annotations
Aspect: biological process
Evidence codes: IEA electronic annotation

Any process that stops, prevents, or reduces the frequency, rate or extent of synaptic transmission, the process of communication from a neuron to a target (neuron, muscle, or secretory cell) across a synapse.

Genes annotated directly (1):
- ADIPOQ (adiponectin, C1Q and collagen domain containing): involved in, IEA

Further genes annotated to more specific terms (8):
- ATAD1 (ATPase family AAA domain containing 1)
- PMCH (pro-melanin concentrating hormone)
- SORCS2 (sortilin related VPS10 domain containing receptor 2)
- DRD2 (dopamine receptor D2)
- SLC24A1 (solute carrier family 24 member 1)
- SLC24A2 (solute carrier family 24 member 2)
- DRD3 (dopamine receptor D3)
- COLQ (collagen like tail subunit of asymmetric acetylcholinesterase)

Identifier: GO:0050805
Synonyms: down regulation of synaptic transmission; down-regulation of synaptic transmission; downregulation of synaptic transmission
Parent terms: is a negative regulation of cell communication; is a negative regulation of signaling; is a modulation of chemical synaptic transmission
Regulates: negatively regulates chemical synaptic transmission
Child terms with annotated genes: negative regulation of synaptic transmission, cholinergic (1); negative regulation of synaptic transmission, dopaminergic (1); negative regulation of synaptic transmission, glutamatergic (3); long-term synaptic depression (3)
